# GO0030133 transport vesicle

Organism: Mus musculus
Source: miEAA, miRWalk GO mature

microRNAs (18):
mmu-miR-7b-5p, mmu-miR-26a-5p, mmu-miR-29a-3p, mmu-miR-17-5p, mmu-miR-541-5p, mmu-miR-297a-5p, mmu-miR-190a-5p, mmu-miR-29c-3p, mmu-miR-149-5p, mmu-miR-324-3p, mmu-miR-29b-3p, mmu-miR-124-3p, mmu-miR-24-3p, mmu-miR-34b-5p, mmu-miR-136-5p, mmu-miR-181a-5p, mmu-miR-425-5p, mmu-miR-15a-5p
